Set: g-protein coupled receptor activity
Species: Homo sapiens
Database: Harmonizome dataset GO Molecular Function Annotations 2015
Description: Combining with an extracellular signal and transmitting the signal across the membrane by activating an associated G-protein; promotes the exchange of GDP for GTP on the alpha subunit of a heterotrimeric G-protein complex. (Gene Ontology, GO_0004930)
Link: http://amigo.geneontology.org/amigo/term/GO:0004930
Set type: molecular function

Genes (801):
ACKR1, ACKR2, ACKR3, ACKR4, ACKR5, ADCYAP1R1, ADGRA1, ADGRA2, ADGRA3, ADGRB1, ADGRB2, ADGRB3, ADGRD1, ADGRD2, ADGRE1, ADGRE2, ADGRE3, ADGRE5, ADGRF1, ADGRF2P, ADGRF3, ADGRF4, ADGRF5, ADGRG1, ADGRG2,
ADGRG3, ADGRG4, ADGRG5, ADGRG6, ADGRG7, ADGRL1, ADGRL2, ADGRL3, ADGRL4, ADGRV1, ADORA1, ADORA2A, ADORA2B, ADORA3, ADRA1A, ADRA1B, ADRA1D, ADRA2A, ADRA2B, ADRA2C, ADRB1, ADRB2, ADRB3, AGTR1, AGTR2,
AGTRAP, AMHR2, APLNR, AVPR1A, AVPR1B, AVPR2, BDKRB1, BDKRB2, BRS3, C3AR1, C5AR1, C5AR2, CALCR, CALCRL, CASR, CCKAR, CCKBR, CCR1, CCR10, CCR2, CCR3, CCR4, CCR5, CCR6, CCR7,
CCR8, CCR9, CCRL2, CELSR1, CELSR2, CELSR3, CHRM1, CHRM2, CHRM3, CHRM4, CHRM5, CMKLR1, CMKLR2, CNR1, CNR2, CRCP, CRHR1, CRHR2, CX3CR1, CXCR1, CXCR2, CXCR3, CXCR4, CXCR5, CXCR6,
CYSLTR1, CYSLTR2, DRD1, DRD2, DRD3, DRD4, DRD5, EDNRA, EDNRB, ELOVL4, F2R, F2RL1, F2RL2, F2RL3, FFAR1, FFAR2, FFAR3, FFAR4, FPR1, FPR2, FPR3, FRZB, FSHR, FZD1, FZD10,
FZD2, FZD3, FZD4, FZD5, FZD6, FZD7, FZD8, FZD9, GABBR1, GABBR2, GALR1, GALR2, GALR3, GCGR, GHRHR, GHSR, GIPR, GLP1R, GLP2R, GNAT2, GNAT3, GNRHR, GP1BA, GPBAR1, GPER1,
GPR101, GPR119, GPR12, GPR132, GPR135, GPR139, GPR141, GPR142, GPR143, GPR146, GPR148, GPR149, GPR15, GPR150, GPR151, GPR152, GPR153, GPR156, GPR157, GPR158, GPR160, GPR161, GPR162, GPR17, GPR171,
GPR173, GPR174, GPR176, GPR179, GPR18, GPR183, GPR19, GPR20, GPR21, GPR22, GPR25, GPR26, GPR27, GPR3, GPR31, GPR32, GPR33, GPR34, GPR35, GPR37, GPR37L1, GPR39, GPR4, GPR45, GPR50,
GPR52, GPR55, GPR6, GPR61, GPR62, GPR63, GPR65, GPR68, GPR75, GPR78, GPR82, GPR83, GPR84, GPR85, GPR87, GPR88, GPRC5A, GPRC5B, GPRC5C, GPRC5D, GPRC6A, GRIK3, GRM1, GRM2, GRM3,
GRM4, GRM5, GRM6, GRM7, GRM8, GRPR, HCAR1, HCAR2, HCAR3, HCRTR1, HCRTR2, HPGD, HRH1, HRH2, HRH3, HRH4, HTR1A, HTR1B, HTR1D, HTR1E, HTR1F, HTR2A, HTR2B, HTR2C, HTR3A,
HTR3B, HTR3C, HTR3D, HTR3E, HTR4, HTR5A, HTR6, HTR7, IGF2R, INPP5K, KISS1R, LANCL1, LGR4, LGR5, LGR6, LHCGR, LPAR1, LPAR2, LPAR3, LPAR4, LPAR5, LPAR6, LTB4R, LTB4R2, MAS1,
MAS1L, MC1R, MC2R, MC3R, MC4R, MC5R, MCHR1, MCHR2, MLNR, MRGPRD, MRGPRE, MRGPRF, MRGPRG, MRGPRX1, MRGPRX2, MRGPRX3, MRGPRX4, MTNR1A, MTNR1B, NISCH, NLRP6, NMBR, NMUR1, NMUR2, NPBWR1,
NPBWR2, NPFFR1, NPFFR2, NPR1, NPR3, NPSR1, NPY, NPY1R, NPY2R, NPY5R, NTSR1, NTSR2, OGFR, OPN1SW, OPN3, OPN4, OPN5, OPRD1, OPRK1, OPRL1, OPRM1, OR10A2, OR10A3, OR10A4, OR10A5,
OR10A6, OR10A7, OR10AD1, OR10AG1, OR10C1, OR10G3, OR10G4, OR10G7, OR10G8, OR10G9, OR10H1, OR10H2, OR10H3, OR10H4, OR10H5, OR10J1, OR10J3, OR10J5, OR10K1, OR10K2, OR10P1, OR10Q1, OR10R2, OR10S1, OR10T2,
OR10V1, OR10W1, OR10X1, OR10Z1, OR11A1, OR11G2, OR11H1, OR11H12, OR11H2, OR11H4, OR11H6, OR11L1, OR12D2, OR12D3, OR13A1, OR13C2, OR13C3, OR13C4, OR13C5, OR13C8, OR13C9, OR13D1, OR13F1, OR13G1, OR13H1,
OR13J1, OR14A16, OR14C36, OR14I1, OR14J1, OR1A1, OR1A2, OR1B1, OR1C1, OR1D2, OR1D5, OR1E1, OR1E2, OR1F1, OR1G1, OR1I1, OR1J1, OR1J2, OR1J4, OR1K1, OR1L1, OR1L3, OR1L4, OR1L6, OR1L8,
OR1M1, OR1N1, OR1N2, OR1Q1, OR1S1, OR1S2, OR2A12, OR2A14, OR2A2, OR2A25, OR2A4, OR2A5, OR2AE1, OR2AG1, OR2AG2, OR2AK2, OR2AP1, OR2AT4, OR2B11, OR2B2, OR2B3, OR2B6, OR2C1, OR2C3, OR2D2,
OR2D3, OR2F1, OR2F2, OR2G2, OR2G3, OR2G6, OR2H1, OR2H2, OR2J2, OR2J3, OR2K2, OR2L13, OR2L2, OR2L3, OR2L5, OR2L8, OR2M2, OR2M3, OR2M4, OR2M5, OR2M7, OR2S2, OR2T1, OR2T10, OR2T11,
OR2T12, OR2T2, OR2T27, OR2T29, OR2T3, OR2T33, OR2T34, OR2T35, OR2T4, OR2T5, OR2T6, OR2T8, OR2V1, OR2V2, OR2W1, OR2W3, OR2W5, OR2Y1, OR2Z1, OR3A1, OR3A2, OR3A3, OR4A15, OR4A16, OR4A47,
OR4A5, OR4B1, OR4C11, OR4C12, OR4C13, OR4C15, OR4C16, OR4C3, OR4C46, OR4C6, OR4D1, OR4D10, OR4D11, OR4D2, OR4D5, OR4D6, OR4D9, OR4F15, OR4F17, OR4F21, OR4F4, OR4F5, OR4F6, OR4K1, OR4K13,
OR4K14, OR4K15, OR4K17, OR4K2, OR4K5, OR4L1, OR4M1, OR4M2, OR4N2, OR4N5, OR4P4, OR4Q3, OR4S1, OR4S2, OR4X1, OR4X2, OR51A2, OR51A4, OR51A7, OR51B2, OR51B4, OR51B5, OR51B6, OR51D1, OR51E1,
OR51E2, OR51F2, OR51G1, OR51G2, OR51I1, OR51I2, OR51L1, OR51M1, OR51Q1, OR51S1, OR51T1, OR51V1, OR52A1, OR52A5, OR52B2, OR52B4, OR52B6, OR52D1, OR52E2, OR52E4, OR52E6, OR52E8, OR52H1, OR52I1, OR52I2,
OR52J3, OR52K1, OR52K2, OR52L1, OR52M1, OR52N1, OR52N2, OR52N4, OR52N5, OR52R1, OR52W1, OR56A1, OR56A3, OR56A4, OR56A5, OR56B1, OR56B4, OR5A1, OR5A2, OR5AC2, OR5AK2, OR5AN1, OR5AP2, OR5AR1, OR5AS1,
OR5AU1, OR5B12, OR5B17, OR5B2, OR5B21, OR5B3, OR5C1, OR5D13, OR5D14, OR5D16, OR5D18, OR5F1, OR5H1, OR5H14, OR5H15, OR5H2, OR5H6, OR5I1, OR5J2, OR5K1, OR5K2, OR5K3, OR5K4, OR5L1, OR5L2,
OR5M1, OR5M10, OR5M11, OR5M3, OR5M8, OR5M9, OR5P2, OR5P3, OR5T1, OR5T2, OR5T3, OR5V1, OR5W2, OR6A2, OR6B1, OR6B2, OR6B3, OR6C1, OR6C2, OR6C3, OR6C4, OR6C6, OR6C65, OR6C68, OR6C70,
OR6C74, OR6C75, OR6C76, OR6F1, OR6K2, OR6K3, OR6K6, OR6M1, OR6N1, OR6N2, OR6P1, OR6Q1, OR6S1, OR6T1, OR6V1, OR6X1, OR6Y1, OR7A10, OR7A17, OR7A5, OR7C1, OR7C2, OR7D2, OR7D4, OR7E24,
OR7G1, OR7G2, OR7G3, OR8A1, OR8B12, OR8B2, OR8B3, OR8B4, OR8B8, OR8D1, OR8D2, OR8D4, OR8G1, OR8G5, OR8H1, OR8H2, OR8H3, OR8I2, OR8J1, OR8J3, OR8K1, OR8K3, OR8K5, OR8S1, OR8U1,
OR8U3, OR8U9, OR9A2, OR9A4, OR9G1, OR9G4, OR9I1, OR9K2, OR9Q1, OR9Q2, OXER1, OXGR1, OXTR, P2RY1, P2RY10, P2RY11, P2RY12, P2RY13, P2RY14, P2RY2, P2RY4, P2RY6, P2RY8, PAX8, PDGFRB,
PDGFRL, PKD1L3, PKD2L1, PPARG, PRLHR, PROKR1, PROKR2, PTAFR, PTGDR, PTGDR2, PTGER1, PTGER2, PTGER3, PTGER4, PTGFR, PTGIR, PTH1R, PTH2R, QRFPR, RAMP1, RGR, RHO, RRH, RXFP1, RXFP2,
RXFP3, RXFP4, S1PR1, S1PR2, S1PR3, S1PR4, S1PR5, SCTR, SFRP1, SFRP2, SFRP4, SFRP5, SIGMAR1, SMO, SORCS1, SORCS2, SORCS3, SSTR1, SSTR2, SSTR3, SSTR4, SSTR5, SUCNR1, TAAR1, TAAR2,
TAAR5, TAAR6, TAAR8, TAAR9, TACR1, TACR2, TACR3, TAPT1, TAS1R1, TAS1R2, TAS1R3, TAS2R1, TAS2R10, TAS2R13, TAS2R14, TAS2R16, TAS2R19, TAS2R20, TAS2R3, TAS2R30, TAS2R31, TAS2R38, TAS2R39, TAS2R4, TAS2R40,
TAS2R41, TAS2R43, TAS2R46, TAS2R5, TAS2R50, TAS2R60, TAS2R7, TAS2R8, TAS2R9, TBXA2R, TM2D1, TPRA1, TRHR, TSHR, TUB, TULP1, UTS2R, VIPR1, VIPR2, VN1R1, VN1R2, VN1R4, VN1R5, XCR1, XPR1,
ZNF219
